Znrd1 (RNA polymerase I subunit H)
Mus musculus, RegNetwork

Targets (56):
Adcy1 Adcy10 Adcy2 Adcy3 Adcy4 Adcy5 Adcy6 Adcy7 Adcy8 Adcy9 Ak3 Ctps1 Ctps2 Emg1 Entpd1 Entpd2 Entpd3 Entpd8 Gch1 Gucy1a1 Gucy1a2 Gucy1b1 Gucy1b2 Gucy2c Gucy2d
Gucy2e Gucy2f Imp3 Itpa Mocs1 Nip7 Nme1 Nme2 Nme3 Nme4 Nme5 Nme6 Nme7 Npr1 Npr2 Ntpcr Nudt2 Pcna Pklr Pkm Pnpt1 Polr1a Polr1b Polr1c Polr2e
Polr2f Polr2h Polr2i Polr2k Polr2l Rrn3
